Organism: Homo sapiens
Source: SMPDB, Enrichment Map gene sets

Genes (6):
- eno
- FBP1 (fructose-bisphosphatase 1)
- pgi
- ppsA
- PRKG1 (protein kinase cGMP-dependent 1)
- tpiA

Pathway: Glycerol Metabolism V (Glycerophosphoserine)
Identifier: SMP0121313
